Organism: Bos taurus
Source: Gene Ontology annotations
Aspect: biological process
Evidence codes: IEA electronic annotation; ISS sequence or structural similarity

Genes annotated directly (3):
- IL17RC (interleukin 17 receptor C): involved in, IEA
- ANXA1 (annexin A1): involved in, IEA; ISS
- CCL3 (chemokine (C-C motif) ligand 3): involved in, ISS

Further genes annotated to more specific terms (38):
CCL11, CCL2, CCL21, CCL26, CCL27, CCL4, CCL5, CCL8, CXADR, CXCL10, CXCL11, CXCL13, CXCL2, CXCL3, CXCL5, CXCL8, CXCL9, CXCR1, DPEP1, EDN2, GRO1, ITGB2, JAML, LOC112442293, LOC504773,
P80343, PF4, PIK3CA, PIKFYVE, PPBP, PPIA, PPIB, S100A8, S100A9, SCG2, SRP54, SYK, TREM1

GO term: granulocyte chemotaxis
The movement of a granulocyte in response to an external stimulus.
Identifier: GO:0071621
Parent terms: is a leukocyte chemotaxis; is a granulocyte migration
Child terms with annotated genes: neutrophil chemotaxis (29); eosinophil chemotaxis (11)
